GO term: mitotic DNA-templated DNA replication
Species: Bos taurus
Database: Gene Ontology annotations
Description: A DNA replication process that uses parental DNA as a template for the DNA-dependent DNA polymerases that synthesize the new strands during the mitotic cell cycle.
Identifier: GO:1990506
Synonyms: mitotic DNA-dependent DNA replication
Parent terms: is a mitotic DNA replication
Aspect: biological process
Evidence codes: IEA electronic annotation

Genes annotated directly (1):
- RECQL5 (RecQ like helicase 5): involved in, IEA
